Factor: MYC (MYC proto-oncogene, bHLH transcription factor)
Organism: Homo sapiens
Source: GTRD 20.06 (part 10 of 13)
Method: at least one ChIP-seq meta-cluster of the factor in the promoter, -1000 to +100 bp from the transcription start site

Bound genes, continued:
LUZP2 LVRN LXN LY6D LY6E LY6G5B LY6G5C LY6G6D LY6H LY6K LY6S-AS1 LY75 LY75-CD302 LY86 LY86-AS1 LY9 LY96 LYAR LYL1 LYLDT1 LYN LYNX1 LYPD1 LYPD2 LYPD3
LYPD4 LYPD5 LYPD6 LYPD6B LYPLA1 LYPLA2 LYPLAL1 LYPLAL1-DT LYRM1 LYRM2 LYRM4 LYRM4-AS1 LYRM7 LYRM9 LYSET LYSMD1 LYSMD2 LYSMD3 LYSMD4 LYST LYST-AS1 LYVE1 LYZ LYZL2 LYZL6
LZIC LZTFL1 LZTR1 LZTS1 LZTS1-AS1 LZTS2 LZTS3 M1AP M6PR MAB21L2 MAB21L3 MAB21L4 MACC1 MACC1-OT1 MACF1 MACIR MACO1 MACROD1 MACROD2 MACROD2-IT1 MACROH2A1 MACROH2A2 MAD1L1 MAD2L1 MAD2L1BP
MAD2L2 MADCAM1 MADD MADD-AS1 MAEA MAEL MAF MAF1 MAFA MAFB MAFF MAFG MAFG-AS1 MAFK MAFTRR MAG MAGEA1 MAGEA10 MAGEA12 MAGEA4 MAGEA4-AS1 MAGEB1 MAGEB17 MAGEB18 MAGEB2
MAGEB3 MAGEB6 MAGEC1 MAGEC2 MAGEC3 MAGED1 MAGED2 MAGEE1 MAGEF1 MAGEH1 MAGEL2 MAGI1 MAGI1-IT1 MAGI2 MAGI2-AS2 MAGI2-AS3 MAGI3 MAGIX MAGOH MAGOH-DT MAGOHB MAGT1 MAHAC MAIP1 MAJIN
MAK MAK16 MAL MAL2 MALAT1 MALL MALRD1 MALRD1-AS1 MALSU1 MALT1 MALT1-AS1 MAMDC2 MAMDC2-AS1 MAMDC4 MAML1 MAML2 MAML3 MAMLD1 MAMSTR MAN1A1 MAN1A2 MAN1B1 MAN1B1-DT MAN1C1 MAN2A1
MAN2A2 MAN2B1 MAN2B2 MAN2C1 MANBA MANBAL MANCR MANEA MANEA-DT MANEAL MANF MANSC1 MAOA MAOB MAP1A MAP1B MAP1LC3A MAP1LC3B MAP1LC3B2 MAP1S MAP2 MAP2K1 MAP2K2 MAP2K3 MAP2K4
MAP2K4P1 MAP2K5 MAP2K5-DT MAP2K6 MAP2K7 MAP3K1 MAP3K10 MAP3K11 MAP3K12 MAP3K13 MAP3K14 MAP3K15 MAP3K19 MAP3K2 MAP3K2-DT MAP3K20 MAP3K20-AS1 MAP3K21 MAP3K3 MAP3K4 MAP3K4-AS1 MAP3K5 MAP3K6 MAP3K7 MAP3K7CL
MAP3K8 MAP3K9 MAP3K9-DT MAP4 MAP4K1 MAP4K1-AS1 MAP4K2 MAP4K3 MAP4K3-DT MAP4K4 MAP4K5 MAP6 MAP6D1 MAP7 MAP7-AS1 MAP7D1 MAP7D2 MAP7D3 MAP9 MAPDA MAPK1 MAPK10 MAPK11 MAPK12 MAPK13
MAPK14 MAPK15 MAPK1IP1L MAPK3 MAPK4 MAPK6 MAPK6-DT MAPK7 MAPK8 MAPK8IP1 MAPK8IP2 MAPK8IP3 MAPK8IP3-AS1 MAPK9 MAPK9-DT MAPKAP1 MAPKAPK2 MAPKAPK3 MAPKAPK5 MAPKAPK5-AS1 MAPKBP1 MAPRE1 MAPRE2 MAPRE3 MAPRE3-AS1
MAPT MAPT-IT1 MARCHF1 MARCHF10 MARCHF10-AS1 MARCHF10-DT MARCHF11 MARCHF2 MARCHF3 MARCHF4 MARCHF5 MARCHF6 MARCHF6-DT MARCHF7 MARCHF8 MARCHF9 MARCKS MARCKSL1 MARCOL MARF1 MARK1 MARK2 MARK2P19 MARK2P4 MARK2P7
MARK3 MARK3P1 MARK4 MARS1 MARS2 MARVELD1 MARVELD2 MARVELD3 MAS1 MASCRNA MASP1 MASP2 MAST1 MAST2 MAST3 MAST4 MASTL MAT1A MAT2A MAT2B MATCAP1 MATCAP2 MATK MATN1 MATN1-AS1
MATN2 MATN3 MATN4 MATR3 MAU2 MAVS MAX MAX-AS1 MAZ MB MB21D2 MBD1 MBD2 MBD3 MBD3L1 MBD4 MBD5 MBD6 MBIP MBL1P MBL2 MBL3P MBLAC1 MBLAC2 MBNL1
MBNL1-AS1 MBNL2 MBNL3 MBOAT1 MBOAT2 MBOAT4 MBOAT7 MBP MBTD1 MBTPS1 MBTPS2 MC1R MC2R MC3R MC4R MC5R MCAM MCAT MCC MCCC1 MCCC2 MCCD1 MCEE MCEMP1 MCF2
MCF2L MCF2L2 MCF2L2P1 MCFD2 MCFD2-AS1 MCHR1 MCIDAS MCL1 MCM10 MCM2 MCM3 MCM3AP MCM3AP-AS1 MCM4 MCM5 MCM6 MCM7 MCM8 MCM8-AS1 MCM9 MCMBP MCMDC2 MCOLN1 MCOLN2 MCOLN3
MCPH1 MCPH1-DT MCRIP1 MCRIP2 MCRIP2P2 MCRS1 MCTP1 MCTP2 MCTS1 MCTS2 MCU MCUB MCUR1 MCUR1-AS1 MDC1 MDFI MDFIC MDGA1 MDGA2 MDH1 MDH1B MDH2 MDK MDM2 MDM4
MDN1 MDP1 MDS2 ME1 ME2 ME3 MEA1 MEAF6 MEAK7 MECOM MECP2 MECR MED1 MED10 MED11 MED12 MED12L MED13 MED13L MED14 MED15 MED15P9 MED16 MED17 MED18
MED19 MED20 MED21 MED22 MED23 MED24 MED25 MED26 MED27 MED28 MED28-DT MED28P6 MED29 MED30 MED31 MED4 MED6 MED7 MED8 MED9 MEDAG MEF2A MEF2C MEF2C-AS1 MEF2C-AS2
MEF2D MEFV MEG3 MEGF10 MEGF11 MEGF6 MEGF8 MEGF9 MEI1 MEIG1 MEIKIN MEIOB MEIOC MEIS1 MEIS1-AS2 MEIS2 MEIS3 MEIS3P2 MELK MELTF MELTF-AS1 MEMO1 MEMO1P4 MEN1 MEOX1
MEOX2 MEPCE MERTK MESD MESP1 MESP2 MEST MESTIT1 MET METAP1 METAP1D METAP2 Metazoa_SRP METRN METRNL METTL1 METTL13 METTL14 METTL14-DT METTL15 METTL16 METTL17 METTL18 METTL21A METTL21AP1
METTL21C METTL21EP METTL22 METTL23 METTL24 METTL25 METTL25B METTL26 METTL27 METTL2A METTL2B METTL3 METTL4 METTL5 METTL5P3 METTL6 METTL8 METTL9 MEX3A MEX3B MEX3C MEX3D MFAP1 MFAP2 MFAP3
MFAP4 MFAP5 MFF MFF-DT MFGE8 MFHAS1 MFN1 MFN2 MFNG MFSD1 MFSD11 MFSD12 MFSD2A MFSD2B MFSD6 MFSD6L MFSD8 MGA MGAM MGAM2 MGAT1 MGAT2 MGAT3 MGAT3-AS1 MGAT4A
MGAT4B MGAT4C MGAT4D MGAT4EP MGAT5 MGAT5B MGC12916 MGC16275 MGC27382 MGLL MGME1 MGMT MGP MGRN1 MGST1 MGST2 MGST3 MHENCR MIA MIA2 MIA2-AS1 MIA3 MIAT MIATNB MIB1
MIB2 MICA MICA-AS1 MICAL1 MICAL2 MICAL3 MICALL1 MICALL2 MICB MICF MICOS10 MICOS10-DT MICOS13 MICU1 MICU2 MICU3 MID1 MID1IP1 MID2 MIDEAS MIDEAS-AS1 MIDN MIEF1 MIEF2 MIEN1
MIER1 MIER2 MIER3 MIF MIF4GD MIF4GD-DT MIGA1 MIGA2 MIIP MILIP MILR1 MIMS1 MIMS2 MIMT1 MINAR1 MINCR MINDY1 MINDY2 MINDY2-DT MINDY3 MINDY4 MINDY4B MINK1 MINPP1 MIOS
MIOX MIOXP1 MIP MIPEP MIPEPP3 MIPOL1 MIR1-1HG MIR100HG MIR101-1 MIR101-2 MIR105-1 MIR106B MIR107 MIR10B MIR1179 MIR1180 MIR1185-1 MIR1202 MIR1205 MIR1206 MIR1207 MIR1208 MIR1224 MIR1225 MIR1226
MIR1228 MIR1229 MIR122HG MIR1231 MIR1238 MIR124-1HG MIR124-2 MIR124-2HG MIR124-3 MIR1244-3 MIR1245B MIR1249 MIR1250 MIR1253 MIR1255B1 MIR1255B2 MIR1256 MIR1258 MIR125A MIR125B1 MIR126 MIR1260A MIR1260B MIR1265 MIR1266
MIR1269A MIR1269B MIR127 MIR1271 MIR1273C MIR1273H MIR1275 MIR128-1 MIR128-2 MIR1282 MIR1283-2 MIR1284 MIR1285-1 MIR1286 MIR1289-1 MIR1289-2 MIR1290 MIR1291 MIR1293 MIR1294 MIR1295A MIR1295B MIR1297 MIR1302-3 MIR1302-4
MIR1302-8 MIR130A MIR130AHG MIR132 MIR1322 MIR133A1HG MIR134 MIR1343 MIR135A1 MIR135A2 MIR135B MIR137HG MIR138-1 MIR138-2 MIR139 MIR140 MIR141 MIR142HG MIR145 MIR146B MIR1470 MIR148A MIR148B MIR150 MIR151A
MIR151B MIR152 MIR153-1 MIR1538 MIR154 MIR155HG MIR1587 MIR17HG MIR181A2HG MIR181B2 MIR181C MIR181D MIR183 MIR184 MIR185 MIR188 MIR190A MIR190B MIR191 MIR1910 MIR1911 MIR1913 MIR1915 MIR1915HG MIR193A
MIR193B MIR193BHG MIR194-1 MIR194-2HG MIR196A1 MIR196A2 MIR1976 MIR199A1 MIR199A2 MIR199B MIR200A MIR200B MIR200C MIR200CHG MIR202HG MIR203A MIR203B MIR204 MIR2052HG MIR205HG MIR206 MIR208A MIR208B MIR210 MIR210HG
MIR211 MIR2113HG MIR2114 MIR2117HG MIR212 MIR216A MIR218-2 MIR219A1 MIR219A2HG MIR219B MIR221 MIR222 MIR223HG MIR2276 MIR22HG MIR2392 MIR23A MIR23B MIR25 MIR26A2 MIR26B MIR27A MIR27B MIR298 MIR301B
MIR3065 MIR3074 MIR30A MIR30C1 MIR30C2 MIR30D MIR31 MIR3120 MIR3124 MIR3125 MIR3127 MIR3128 MIR3130-2 MIR3131 MIR3135B MIR3137 MIR3138 MIR3141 MIR3142HG MIR3143 MIR3145 MIR3147 MIR3147HG MIR3148 MIR3150A
MIR3150BHG MIR3152 MIR3153 MIR3154 MIR3155A MIR3155B MIR3157 MIR3158-1 MIR3159 MIR3161 MIR3163 MIR3164 MIR3165 MIR3166 MIR3174 MIR3176 MIR3177 MIR3178 MIR3180-4 MIR3180-5 MIR3181 MIR3182 MIR3185 MIR3186 MIR3187
MIR3188 MIR3189 MIR3190 MIR3193 MIR3194 MIR3195 MIR3196 MIR3197 MIR3199-2 MIR31HG MIR32 MIR3202-1 MIR3202-2 MIR320A MIR320C1 MIR323A MIR323B MIR324 MIR325 MIR329-1 MIR331 MIR337 MIR338 MIR339 MIR33A
MIR33B MIR342 MIR345 MIR346 MIR34AHG MIR34B MIR34C MIR3529 MIR3613 MIR3616 MIR3617 MIR3619 MIR362 MIR3621 MIR3622B MIR3646 MIR3649 MIR3650 MIR3651 MIR3659 MIR3659HG MIR365A MIR3661 MIR3663 MIR3663HG
MIR3665 MIR3667 MIR3667HG MIR3677 MIR3678 MIR3679 MIR3680-1 MIR3680-2 MIR3681 MIR3681HG MIR3684 MIR3686 MIR3688-2 MIR3689B MIR3689D2 MIR3689E MIR3689F MIR369 MIR3690 MIR370 MIR372 MIR373 MIR374A MIR374B MIR374C
MIR375 MIR376A2 MIR376B MIR376C MIR377 MIR378A MIR378B MIR378D1 MIR378D2HG MIR378H MIR382 MIR3912 MIR3913-1 MIR3918 MIR3922 MIR3923 MIR3924 MIR3925 MIR3926-2 MIR3927 MIR3928 MIR3929 MIR3934 MIR3936HG MIR3939
MIR3944 MIR3945 MIR3945HG MIR3972 MIR3973 MIR3975 MIR3976HG MIR3978 MIR409 MIR410 MIR412 MIR421 MIR422A MIR425 MIR4251 MIR4252 MIR4254 MIR4256 MIR4258 MIR4259 MIR4261 MIR4262 MIR4265 MIR4269 MIR4270
MIR4271 MIR4276 MIR4277 MIR4278 MIR4279 MIR4280 MIR4280HG MIR4281 MIR4285 MIR4287 MIR4289 MIR429 MIR4290 MIR4291 MIR4292 MIR4294 MIR4296 MIR4297 MIR4300HG MIR4304 MIR4306 MIR4307HG MIR4309 MIR4310 MIR4314
MIR4316 MIR4320 MIR4322 MIR4323 MIR4324 MIR4325 MIR4327 MIR433 MIR4420 MIR4421 MIR4422HG MIR4425 MIR4428 MIR4429 MIR4432HG MIR4433A MIR4433B MIR4434 MIR4435-2 MIR4435-2HG MIR4436A MIR4437 MIR4441 MIR4443 MIR4449
MIR4452 MIR4453HG MIR4455 MIR4458HG MIR4460 MIR4462 MIR4466 MIR4470 MIR4472-1 MIR4473 MIR4477A MIR4477B MIR4478 MIR4479 MIR4482 MIR4487 MIR4488 MIR4490 MIR4492 MIR4493 MIR4497 MIR4498 MIR449C MIR4500HG MIR4501
MIR4503 MIR4505 MIR4506 MIR4507 MIR4508 MIR450A1 MIR450A2 MIR450B MIR4512 MIR4513 MIR4514 MIR4515 MIR4519 MIR451B MIR4520-1 MIR4520-2 MIR4521 MIR4522 MIR4524B MIR4525 MIR4526 MIR4527 MIR4527HG MIR4529 MIR4530
MIR4531 MIR4536-1 MIR4537 MIR4538 MIR4539 MIR4540 MIR455 MIR4632 MIR4634 MIR4635 MIR4636 MIR4638 MIR4639 MIR4641 MIR4642 MIR4643 MIR4644 MIR4645 MIR4646 MIR4648 MIR4653 MIR4654 MIR4655 MIR4656 MIR4659A
MIR4659B MIR4661 MIR4663 MIR4664 MIR4665 MIR4666B MIR4667 MIR4668 MIR4669 MIR4670 MIR4672 MIR4673 MIR4674 MIR4675 MIR4676 MIR4677 MIR4679-1 MIR4681 MIR4685 MIR4686 MIR4688 MIR4690 MIR4692 MIR4695 MIR4696
MIR4697HG MIR4703 MIR4706 MIR4708 MIR4710 MIR4713 MIR4715 MIR4716 MIR4717 MIR4718 MIR4719 MIR4726 MIR4727 MIR4728 MIR4729 MIR4733 MIR4733HG MIR4734 MIR4735 MIR4736 MIR4737 MIR4739 MIR4740 MIR4744 MIR4746
MIR4747 MIR4749 MIR4754 MIR4755 MIR4756 MIR4757 MIR4762 MIR4764 MIR4766 MIR4767 MIR4769 MIR4773-1 MIR4773-2 MIR4777 MIR4779 MIR4780 MIR4783 MIR4787 MIR4795 MIR4799 MIR4802 MIR483 MIR486-1 MIR486-2 MIR489
MIR490 MIR493 MIR4999 MIR499A MIR499B MIR5002 MIR501 MIR503 MIR5087 MIR5088 MIR5089 MIR5091 MIR5093 MIR5094 MIR5100 MIR513A2 MIR513B MIR516B2 MIR5188 MIR5189 MIR518A2 MIR5190 MIR5191 MIR5192 MIR5194
MIR5195 MIR5197 MIR527 MIR532 MIR543 MIR544B MIR545 MIR548A2 MIR548AJ2 MIR548AL MIR548AQ MIR548AU MIR548AW MIR548C MIR548F1 MIR548H1 MIR548H2 MIR548H3 MIR548H4 MIR548H5 MIR548J MIR548S MIR548V MIR549A MIR550A1
MIR550A3 MIR550B1 MIR551A MIR552 MIR556 MIR5571 MIR5584 MIR5586 MIR5587 MIR5588 MIR5589 MIR5591 MIR567 MIR5680 MIR5682 MIR5683 MIR5684 MIR5685 MIR5689HG MIR5691 MIR5694 MIR5695 MIR5696 MIR5699 MIR570
MIR5700 MIR5702 MIR5704 MIR5705 MIR5707 MIR5708 MIR571 MIR572 MIR574 MIR575 MIR5787 MIR579 MIR583 MIR584 MIR585 MIR587 MIR589 MIR590 MIR595 MIR596 MIR597 MIR598 MIR600HG MIR602 MIR606
MIR6068 MIR607 MIR6071 MIR6072 MIR6075 MIR6077 MIR6078 MIR6079 MIR608 MIR6080 MIR6081 MIR6083 MIR6085 MIR6089 MIR609 MIR6090 MIR6124 MIR6126 MIR6127 MIR6128 MIR6130 MIR6134 MIR615 MIR616 MIR6165
MIR618 MIR619 MIR620 MIR623 MIR625 MIR633 MIR634 MIR635 MIR638 MIR641 MIR642A MIR642B MIR645 MIR647 MIR648 MIR6499 MIR6500 MIR6504 MIR6507 MIR6508 MIR6509 MIR6515 MIR654 MIR656 MIR657
MIR659 MIR661 MIR663B MIR668 MIR670HG MIR6715A MIR6715B MIR6718 MIR6719 MIR6720 MIR6722 MIR6726 MIR6728 MIR6737 MIR6738 MIR6739 MIR6740 MIR6745 MIR6746 MIR6750 MIR6752 MIR6753 MIR6754 MIR6759 MIR676
MIR6760 MIR6762 MIR6763 MIR6765 MIR6767 MIR6769B MIR6771 MIR6775 MIR6776 MIR6777 MIR6781 MIR6783 MIR6786 MIR6788 MIR6790 MIR6792 MIR6793 MIR6794 MIR6796 MIR6797 MIR6798 MIR6799 MIR6801 MIR6803 MIR6804
MIR6807 MIR6809 MIR6811 MIR6812 MIR6813 MIR6814 MIR6815 MIR6816 MIR6821 MIR6826 MIR6829 MIR6830 MIR6832 MIR6833 MIR6841 MIR6842 MIR6846 MIR6851 MIR6853 MIR6854 MIR6855 MIR6858 MIR6860 MIR6864 MIR6865
MIR6871 MIR6874 MIR6876 MIR6877 MIR6879 MIR6880 MIR6881 MIR6888 MIR6889 MIR6891 MIR6892 MIR6893 MIR6894 MIR7-2 MIR7-3 MIR7-3HG MIR7106 MIR7111 MIR7150 MIR7152 MIR7153 MIR7155 MIR7157 MIR7158 MIR7160
MIR744 MIR758 MIR759 MIR760 MIR762 MIR762HG MIR765 MIR766 MIR769 MIR770 MIR7843 MIR7845 MIR7848 MIR7849 MIR7850 MIR7851 MIR7852 MIR7854 MIR7974 MIR7976 MIR7977 MIR802 MIR8052 MIR8059 MIR8064
MIR8066 MIR8070 MIR8074 MIR8078 MIR8079 MIR8081 MIR8083 MIR8089 MIR874 MIR885 MIR9-1 MIR9-1HG MIR9-3HG MIR921 MIR924HG MIR93 MIR933 MIR941-1 MIR941-2 MIR941-3 MIR941-4 MIR941-5 MIR942 MIR95 MIR96
MIR99AHG MIR99B MIRLET7A1 MIRLET7A1HG MIRLET7A2 MIRLET7D MIRLET7E MIRLET7F1 MIRLET7I MIS12 MIS18A MIS18A-AS1 MIS18BP1 MISFA MISO1 MISP MISP3 MITD1 MITF MIX23 MIXL1 MKI67 MKKS MKLN1 MKLN1-AS
MKNK1 MKNK1-AS1 MKNK2 MKNK2P1 MKRN1 MKRN2 MKRN2OS MKRN3 MKRN7P MKS1 MKX MLANA MLC1 MLEC MLECP1 MLF1 MLF1-DT MLF2 MLH1 MLH3 MLKL MLLT1 MLLT10 MLLT11 MLLT3
MLLT6 MLNR MLPH MLST8 MLX MLXIP MLXIPL MLYCD MMAB MMACHC MMADHC MMADHC-DT MMD MMD2 MME MMEL1 MMEL1-AS1 MMGT1 MMP10 MMP11 MMP14 MMP15 MMP16 MMP17 MMP19
MMP2 MMP20 MMP21 MMP23B MMP24 MMP24OS MMP25 MMP26 MMP28 MMP7 MMP9 MMRN1 MMRN2 MMS19 MMS22L MMUT MN1 MNAT1 MND1 MNDA MNMIP1 MNS1 MNT MNX1 MNX1-AS2
MOAP1 MOB1A MOB1B MOB2 MOB3A MOB3B MOB3C MOB4 MOBP MOCOS MOCS1 MOCS2 MOCS2-DT MOCS3 MOGAT1 MOGAT2 MOGAT3 MOGS MOK MON1A MON1B MON2 MORC1 MORC1-AS1 MORC2
MORC2-AS1 MORC3 MORC4 MORF4L1 MORF4L2 MORN1 MORN2 MORN3 MORN4 MORN5 MOS MOSMO MOSPD1 MOSPD2 MOSPD3 MOV10 MOV10L1 MOXD1 MPC1 MPC1L MPC2 MPDU1 MPDU1-AS1 MPDZ MPEG1
MPG MPHOSPH10 MPHOSPH10P1 MPHOSPH6 MPHOSPH8 MPHOSPH9 MPI MPIG6B MPLKIP MPND MPO MPP1 MPP2 MPP3 MPP4 MPP7 MPPE1 MPPED1 MPPED2 MPRIP MPST MPV17 MPV17L MPV17L2 MPV17L2P1
MPZ MPZL1 MPZL2 MPZL3 MR1 MRAP MRAP2 MRAS MRC2 MRE11 MREG MREGP1 MRFAP1 MRFAP1L1 MRFAP1L2 MRGBP MRGPRD MRGPRE MRGPRF MRGPRF-AS1 MRGPRG-AS1 MRGPRX1 MRGPRX10P MRGPRX11P MRGPRX5P
MRI1 MRLN MRM1 MRM2 MRM3 MRM3P1 MRNIP MRNIP-DT MRO MROCKI MROH1 MROH2A MROH2B MROH3P MROH5 MROH6 MROH7 MROH7-TTC4 MROH8 MROH9 MRPL1 MRPL10 MRPL11 MRPL12 MRPL13
MRPL14 MRPL15 MRPL16 MRPL17 MRPL18 MRPL19 MRPL2 MRPL20 MRPL20-AS1 MRPL21 MRPL22 MRPL23 MRPL24 MRPL27 MRPL28 MRPL2P1 MRPL3 MRPL30 MRPL32 MRPL33 MRPL34 MRPL35 MRPL35P2 MRPL36 MRPL37
MRPL38 MRPL39 MRPL4 MRPL40 MRPL40P1 MRPL41 MRPL42 MRPL43 MRPL44 MRPL45 MRPL46 MRPL47 MRPL48 MRPL49 MRPL49P1 MRPL50 MRPL51 MRPL52 MRPL53 MRPL54 MRPL55 MRPL57 MRPL57P1 MRPL57P3 MRPL57P6
MRPL57P7 MRPL57P8 MRPL58 MRPL9 MRPS10 MRPS11 MRPS12 MRPS14 MRPS15 MRPS15P1 MRPS16 MRPS16P3 MRPS17 MRPS18A MRPS18B MRPS18C MRPS18CP7 MRPS2 MRPS21 MRPS21P7 MRPS21P8 MRPS22 MRPS23 MRPS24 MRPS25
MRPS26 MRPS27 MRPS28 MRPS30 MRPS30-DT MRPS31 MRPS31P5 MRPS33 MRPS34 MRPS35 MRPS5 MRPS6 MRPS7 MRPS9 MRPS9-AS1 MRPS9-AS2 MRRF MRS2 MRS2P1 MRTFA MRTFB MRTO4 MS4A1 MS4A10 MS4A13
MS4A14 MS4A15 MS4A3 MS4A4A MS4A4E MS4A5 MS4A6A MS4A6E MS4A7 MS4A8 MSANTD1 MSANTD2 MSANTD2-AS1 MSANTD2P1 MSANTD3 MSANTD3-TMEFF1 MSANTD4 MSC MSC-AS1 MSGN1 MSH2 MSH3 MSH4 MSH5 MSH5-SAPCD1
MSH6 MSI1 MSI2 MSI2-AS1 MSL1 MSL2 MSL3 MSL3P1 MSLN MSLNL MSMO1 MSMP MSN MSR1 MSRA MSRB1 MSRB2 MSRB3 MST1 MST1L MST1R MSTO1 MSX1 MSX2 MT-ATP6
MT-ATP8 MT-CO1 MT-CO2 MT-CO3 MT-CYB MT-ND1 MT-ND2 MT-ND3 MT-ND4 MT-ND4L MT-ND5 MT-ND6 MT-RNR1 MT-RNR2 MT-TA MT-TC MT-TD MT-TE MT-TF MT-TG MT-TH MT-TI MT-TK MT-TL1 MT-TL2
MT-TM MT-TN MT-TP MT-TQ MT-TR MT-TS1 MT-TS2 MT-TT MT-TV MT-TW MT-TY MT1A MT1B MT1E MT1F MT1G MT1H MT1IP MT1JP MT1M MT1P3 MT1X MT2A MT3 MT4
MTA1 MTA1-DT MTA2 MTA3 MTA3P1 MTAP MTARC1 MTARC2 MTATP6P13 MTATP6P15 MTATP6P26 MTATP6P31 MTBP MTCH1 MTCH2 MTCL1 MTCL2 MTCL3 MTCO1P12 MTCO1P14 MTCO1P17 MTCO1P22 MTCO1P42 MTCO1P45 MTCO1P5
MTCO1P51 MTCO1P53 MTCO2P11 MTCO2P17 MTCO2P20 MTCO2P32 MTCO2P33 MTCO3P12 MTCO3P15 MTCO3P16 MTCO3P2 MTCO3P21 MTCO3P22 MTCO3P23 MTCO3P5 MTCP1 MTCYBP14 MTCYBP20 MTCYBP4 MTDH MTDHP1 MTDHP2 MTDHP3 MTDHP5 MTERF1
MTERF2 MTERF3 MTERF4 MTF1 MTF2 MTFMT MTFP1 MTFR1 MTFR1L MTFR2 MTG1 MTG2 MTHFD1 MTHFD1L MTHFD2 MTHFD2L MTHFD2P1 MTHFD2P3 MTHFD2P7 MTHFR MTHFS MTHFSD MTIF2 MTIF3 MTLN
MTM1 MTMR1 MTMR10 MTMR11 MTMR12 MTMR14 MTMR2 MTMR3 MTMR4 MTMR6 MTMR7 MTMR8 MTMR9 MTMR9LP MTNAP1 MTNAP1P1 MTND1P15 MTND1P25 MTND1P26 MTND2P11 MTND2P13 MTND2P30 MTND2P40 MTND2P7 MTND3P12
MTND3P16 MTND3P19 MTND3P5 MTND3P9 MTND4LP17 MTND4LP22 MTND4LP23 MTND4LP5 MTND4P28 MTND4P3 MTND4P35 MTND5P10 MTND5P11 MTND5P12 MTND5P18 MTND5P19 MTND5P30 MTND5P32 MTND5P34 MTND5P4 MTND6P13 MTND6P22 MTND6P24 MTND6P29 MTND6P3
MTND6P4 MTNR1A MTNR1B MTO1 MTOR MTPAP MTPN MTR MTRES1 MTREX MTRF1 MTRF1L MTRF1LP1 MTRFR MTRR MTSS1 MTSS2 MTTP MTURN MTUS1 MTUS1-DT MTUS2 MTX1 MTX2 MTX3
MUC1 MUC12 MUC12-AS1 MUC13 MUC15 MUC16 MUC17 MUC19 MUC20 MUC3A MUC4 MUC5AC MUC5B MUC6 MUC7 MUCL1 MUL1 MUS81 MUSK MUTYH MVB12A MVB12B MVD MVK MVP
MX1 MX2 MXD1 MXD3 MXD4 MXI1 MXRA5 MXRA7 MXRA8 MYADM MYADML MYADML2 MYB MYBBP1A MYBL1 MYBL2 MYBPC1 MYBPC2 MYBPC3 MYBPH MYBPHL MYC MYCBP MYCBP2 MYCBP2-AS1
MYCBPAP MYCL MYCL-AS1 MYCN MYCNOS MYCNUT MYCT1 MYD88 MYDGF MYEF2 MYEOV MYG1 MYG1-AS1 MYH10 MYH11 MYH13 MYH14 MYH16 MYH6 MYH7B MYH9 MYH9-DT MYHAS MYL10 MYL11
MYL12-AS1 MYL12A MYL12B MYL3 MYL4 MYL5 MYL6 MYL6B MYL6B-AS1 MYL7 MYL9 MYLIP MYLK MYLK2 MYLK3 MYMK MYMX MYNN MYO10 MYO15A MYO15B MYO16 MYO18A MYO18B MYO19
MYO1A MYO1B MYO1B-AS1 MYO1C MYO1D MYO1E MYO1F MYO1G MYO1H MYO3A MYO3B MYO3B-AS1 MYO5A MYO5B MYO5C MYO6 MYO7A MYO7B MYO9A MYO9B MYOC MYOCD MYOCOS MYOD1 MYOF
MYOG MYOM1 MYOM2 MYOM3 MYORG MYOZ2 MYOZ3 MYPN MYPOP MYRF MYRF-AS1 MYRFL MYRIP MYSM1 MYT1 MYT1L MYT1L-AS1 MYZAP MZB1 MZF1 MZT1 MZT2A MZT2B N4BP1 N4BP2
N4BP2L1 N4BP2L2 N4BP3 NAA10 NAA11 NAA15 NAA16 NAA20 NAA25 NAA30 NAA35 NAA38 NAA40 NAA50 NAA50P2 NAA60 NAA80 NAAA NAALAD2 NAALADL1 NAALADL2 NAB1 NAB2 NABP1 NABP2
NACA NACA2 NACA3P NACA4P NACAD NACAP2 NACC1 NACC2 NADK NADK2 NADSYN1 NAE1 NAF1 NAGA NAGK NAGLU NAGPA NAGPA-AS1 NAGS NAIF1 NALCN NALCN-AS1 NALF1 NALF2 NALT1
NAMPT NAMPT-AS1 NAMPTP1 NAMPTP3 NANOS1 NANOS3 NANP NANS NAP1L1 NAP1L2 NAP1L3 NAP1L4 NAP1L4P3 NAP1L5 NAP1L5P1 NAPA NAPB NAPEPLD NAPG NAPGP1 NAPRT NAPSA NAPSB NARF NARF-AS2
NARS1 NARS1P2 NARS2 NARS2-AS1 NASP NAT1 NAT10 NAT14 NAT16 NAT2 NAT8 NAT9 NATD1 NAV1 NAV2 NAV2-AS3 NAV2-AS4 NAV2-AS5 NAV3 NAXD NAXD-AS1 NAXE NBAS NBDY NBEA
NBEAL1 NBEAL2 NBEAP4 NBN NBPF1 NBPF11 NBPF12 NBPF14 NBPF15 NBPF19 NBPF21P NBPF25P NBPF26 NBPF3 NBPF9 NBR1 NBR2 NCALD NCAM1 NCAM1-AS2 NCAM2 NCAN NCAPD2 NCAPD3 NCAPG
NCAPG2 NCAPGP2 NCAPH NCAPH2 NCBP1 NCBP2 NCBP2-AS1 NCBP2AS2 NCBP2L NCBP3 NCCRP1 NCDN NCEH1 NCF2 NCF4 NCF4-AS1 NCK1 NCK1-DT NCK2 NCKAP1 NCKAP1L NCKAP5 NCKAP5-AS1 NCKAP5-AS2 NCKAP5L
NCKIPSD NCLN NCMAP NCOA1 NCOA2 NCOA3 NCOA4 NCOA5 NCOA5LP NCOA6 NCOA7 NCOR1 NCOR2 NCR1 NCR2 NCR3 NCR3LG1 NCS1 NCSTN NDC1 NDC80 NDE1 NDE1P2 NDEL1 NDFIP1
NDFIP2 NDFIP2-AS1 NDN NDNF NDOR1 NDP NDRG1 NDRG2 NDRG3 NDRG4 NDST1 NDST2 NDST3 NDST4 NDUFA1 NDUFA10 NDUFA11 NDUFA12 NDUFA13 NDUFA2 NDUFA3 NDUFA5 NDUFA5P3 NDUFA5P7 NDUFA6
NDUFA6-DT NDUFA7 NDUFA8 NDUFA8P1 NDUFA9 NDUFAB1 NDUFAB1P1 NDUFAF1 NDUFAF2 NDUFAF3 NDUFAF4 NDUFAF5 NDUFAF6 NDUFAF7 NDUFAF8 NDUFB1 NDUFB10 NDUFB10P2 NDUFB11 NDUFB2 NDUFB2-AS1 NDUFB2P1 NDUFB3 NDUFB4 NDUFB4P1
NDUFB4P2 NDUFB5 NDUFB5P1 NDUFB6 NDUFB7 NDUFB8 NDUFB8P2 NDUFB9 NDUFC1 NDUFC2 NDUFC2-KCTD14 NDUFS1 NDUFS2 NDUFS3 NDUFS4 NDUFS5 NDUFS5P2 NDUFS6 NDUFS7 NDUFS8 NDUFV1 NDUFV1-DT NDUFV2 NDUFV2-AS1 NDUFV2P1
NDUFV3 NEAT1 NEB NEBL NECAB1 NECAB2 NECAB3 NECAP1 NECAP2 NECTIN1 NECTIN1-AS1 NECTIN2 NECTIN3 NECTIN4 NEDD1 NEDD4 NEDD4L NEDD8 NEDD8-MDP1 NEDD9 NEFH NEFHP2 NEFL NEFM NEGR1
NEGR1-IT1 NEIL1 NEIL2 NEIL3 NEK1 NEK10 NEK11 NEK2 NEK2-DT NEK3 NEK4 NEK4P1 NEK4P2 NEK5 NEK6 NEK7 NEK8 NEK9 NELFA NELFB NELFCD NELFE NELL1 NELL2 NEMF
NEMP1 NEMP2 NEMP2-DT NENF NENFP3 NEO1 NEPRO-AS1 NES NET1 NETO1 NETO2 NEU1 NEU3 NEU4 NEUID NEURL1 NEURL1-AS1 NEURL1B NEURL2 NEURL3 NEURL4 NEUROD1 NEUROD2 NEUROD4 NEUROD6
NEUROG1 NEUROG2 NEUROG2-AS1 NEUROG3 NEXN NEXN-AS1 NF1 NF2 NFAM1 NFASC NFAT5 NFATC1 NFATC2 NFATC2IP NFATC3 NFATC4 NFE2 NFE2L1 NFE2L1-DT NFE2L2 NFE2L3 NFE4 NFIA NFIA-AS1 NFIA-AS2
NFIB NFIB-AS1 NFIC NFIL3 NFIX NFKB1 NFKB2 NFKBIA NFKBIB NFKBID NFKBIE NFKBIL1 NFKBIZ NFRKB NFS1 NFU1 NFX1 NFXL1 NFYA NFYB NFYC NGB NGDN NGEF NGF
NGF-AS1 NGFR NGFR-AS1 NGLY1 NGRN NGRNP4 NHEG1 NHEJ1 NHERF1 NHERF2 NHLH1 NHLH2 NHLRC1 NHLRC2 NHLRC3 NHLRC4 NHP2 NHS NHSL1 NHSL2 NHSL3 NIBAN1 NIBAN2 NIBAN3 NICN1
NICOL1 NID1 NID2 NIF3L1 NIFK NIFK-AS1 NIFKP1 NIFKP2 NIFKP4 NIFKP5 NIFKP8 NIM1K NIN NINJ1 NINJ2 NINJ2-AS1 NINL NIP7 NIPA1 NIPA2 NIPA2P1 NIPAL1 NIPAL2 NIPAL3 NIPAL4
NIPBL NIPSNAP1 NIPSNAP2 NIPSNAP3A NIPSNAP3B NISCH NIT1 NIT2 NKAIN1 NKAIN2 NKAIN3 NKAIN4 NKAP NKAPD1 NKAPL NKAPP1 NKD1 NKD2 NKG7 NKILA NKIRAS1 NKIRAS2 NKPD1 NKRF NKTR
NKX1-1 NKX1-2 NKX2-1 NKX2-2 NKX2-3 NKX2-5 NKX2-6 NKX2-8 NKX3-1 NKX3-2 NKX6-1 NKX6-2 NKX6-3 NLE1 NLGN1 NLGN1-AS1 NLGN2 NLGN3 NLGN4X NLK NLN NLRC3 NLRC4 NLRC5 NLRP1
NLRP10 NLRP11 NLRP12 NLRP14 NLRP2 NLRP3 NLRP4 NLRP6 NLRP7 NLRX1 NMB NMBR NMD3 NME1 NME1-NME2 NME1P1 NME2 NME3 NME4 NME5 NME6 NME7 NME8 NME9 NMI
NMNAT1 NMNAT2 NMNAT3 NMRAL1 NMRAL2P NMRK1 NMRK2 NMT1 NMT2 NMU NMUR1 NMUR2 NNAT NNMT NNT NOA1 NOAZFP NOB1 NOC2L NOC2LP1 NOC3L NOC4L NOCT NOD1 NOD2
NODAL NOG NOL10 NOL11 NOL12 NOL3 NOL4 NOL4L NOL4L-AS1 NOL4L-DT NOL6 NOL7 NOL8 NOL8P1 NOL9 NOLC1 NOM1 NOMO1 NOMO2 NOMO3 NONO NOP10 NOP14 NOP16 NOP2
NOP35P1 NOP53 NOP53-AS1 NOP56 NOP56P2 NOP58 NOP9 NOPCHAP1 NORAD NOS1 NOS1AP NOS2 NOS2P1 NOS2P4 NOS3 NOSIP NOSTRIN NOTCH1 NOTCH2 NOTCH2NLA NOTCH2P1 NOTCH3 NOTCH4 NOTO NOTUM
NOVA1 NOVA1-DT NOVA2 NOX1 NOX4 NOX5 NOXA1 NOXO1 NPAP1P4 NPAP1P6 NPAS1 NPAS2 NPAS3 NPAS4 NPAT NPB NPBWR2 NPC1 NPC1L1 NPC2 NPDC1 NPEPPS NPEPPSP1 NPFF NPFFR1
NPFFR2 NPHP1 NPHP3 NPHP3-ACAD11 NPHP3-AS1 NPHP4 NPHS1 NPIPA6 NPIPB14P NPIPB2 NPIPB8 NPL NPLOC4 NPM1 NPM1P17 NPM1P23 NPM1P39 NPM2 NPM3 NPNT NPPA NPPA-AS1 NPPB NPPC NPR1
NPR2 NPR3 NPRL2 NPRL3 NPSR1-AS1 NPTN NPTN-IT1 NPTX1 NPTX2 NPTXR NPW NPY NPY1R NPY2R NPY5R NPY6R NQO1 NQO1-AS1 NQO1-DT NQO2 NQO2-AS1 NR0B1 NR0B2 NR1D1 NR1D2
NR1H2 NR1H3 NR1H4 NR1I2 NR1I3 NR2C1 NR2C2 NR2C2AP NR2E1 NR2E3 NR2F1 NR2F1-AS1 NR2F2 NR2F2-AS1 NR2F6 NR3C1 NR3C1P1 NR3C2 NR4A1 NR4A1AS NR4A2 NR4A3 NR5A1 NR5A2 NR6A1
NRAD1 NRAP NRARP NRAS NRAV NRBF2 NRBP1 NRBP2 NRCAM NRDC NRDE2 NREP NREP-AS1 NREPP2 NRF1 NRG1 NRG1-IT1 NRG1-IT3 NRG2 NRG3 NRG3-AS1 NRG4 NRGN NRIP1 NRIP2
NRIP3 NRIP3-DT NRK NRL NRM NRN1 NRN1L NRP1 NRP2 NRROS NRSN1 NRSN2 NRSN2-AS1 NRTN NRXN1 NRXN1-DT NRXN2 NRXN2-AS1 NRXN3 NRXN3-AS2 NSA2 NSD1 NSD2 NSD3 NSDHL
NSF NSFL1C NSG1 NSG2 NSL1 NSMAF NSMCE1 NSMCE1-DT NSMCE2 NSMCE3 NSMCE4A NSMF NSRP1 NSUN2 NSUN3 NSUN4 NSUN5 NSUN5P1 NSUN5P2 NSUN6 NSUN7 NT5C NT5C1A NT5C1B NT5C2
NT5C3A NT5C3B NT5DC1 NT5DC2 NT5DC3 NT5DC4 NT5E NT5M NTAN1 NTAN1P1 NTAN1P2 NTAN1P3 NTAQ1 NTF3 NTF4 NTHL1 NTM NTM-AS3 NTMT1 NTMT2 NTN1 NTN3 NTN4 NTN5 NTNG1
NTNG2 NTPCR NTRAS NTRK1 NTRK2 NTRK3 NTSR1 NUAK1 NUAK2 NUB1 NUBP1 NUBP2 NUBPL NUCB1 NUCB1-AS1 NUCB2 NUCKS1 NUCLEOLIN NUDC NUDCD1 NUDCD2 NUDCD3 NUDT1 NUDT10 NUDT11
NUDT12 NUDT13 NUDT14 NUDT15 NUDT16 NUDT16-DT NUDT16L1 NUDT16L2P NUDT17 NUDT18 NUDT19 NUDT19P4 NUDT19P5 NUDT2 NUDT21 NUDT22 NUDT3 NUDT4 NUDT5 NUDT6 NUDT7 NUDT8 NUDT9 NUF2 NUFIP1
NUFIP2 NUGGC NUMA1 NUMA1-AS1 NUMBL NUP107 NUP133 NUP153 NUP155 NUP160 NUP188 NUP205 NUP210 NUP210L NUP210P1 NUP214 NUP35 NUP37 NUP42 NUP43 NUP50 NUP50-DT NUP54 NUP58 NUP62
NUP62CL NUP85 NUP88 NUP93 NUP93-DT NUP98 NUPR1 NUPR2 NUS1 NUSAP1 NUTF2 NUTF2P5 NUTM1 NUTM2A-AS1 NUTM2B-AS1 NVL NWD1 NWD2 NXF1 NXF3 NXN NXNL1 NXNL2 NXPE1 NXPE2
NXPE2P1 NXPE3 NXPH1 NXPH2 NXPH3 NXPH4 NXT1 NXT2 NYAP1 NYAP2 NYNRIN NYX OAF OARD1 OAS1 OAS2 OAS3 OASL OASL2P OAT OAZ1 OAZ2 OAZ3 OBI1 OBI1-AS1
OBP2A OBSCN OBSCN-AS1 OBSL1 OCA2 OCEL1 OCIAD1 OCIAD2 OCLN OCM OCRL ODAD1 ODAD2 ODAD3 ODAD4 ODAM ODAPH ODC1 ODF1 ODF2 ODF2-AS1 ODF2L ODR4 OFD1 OGA
OGDH OGDHL OGFOD1 OGFOD2 OGFOD3 OGFR OGFR-AS1 OGFRL1 OGG1 OGN OGT OIP5 OIP5-AS1 OLA1 OLAH OLFM1 OLFM2 OLFM3 OLFML1 OLFML2A OLFML2B OLFML3 OLIG1 OLIG2 OLIG3
OLMALINC OLR1 OMA1 OMD OMP ONECUT1 ONECUT2 ONECUT3 OOEP OOEP-AS1 OOEPP2 OOSP1P1 OPA1 OPA1-AS1 OPA3 OPALIN OPCML OPCML-IT1 OPHN1 OPLAH OPN1SW OPN3 OPN4 OPN5 OPRD1
OPRK1 OPRL1 OPRM1 OPRPN OPTC OPTN OR10A3 OR10A6 OR10AD1 OR10AH1P OR10C1 OR10J2P OR10J4 OR10T2 OR10Y1P OR11A1 OR11G1P OR11H5P OR13C3 OR13C7 OR13C8 OR13D3P OR13H1 OR13Z3P OR1C1
OR1E3 OR1F2P OR1J1 OR1J2 OR1X5P OR2AE1 OR2AM1P OR2AT2P OR2F2 OR2G6 OR2H1 OR2I1 OR2J4P OR2L1P OR2L3 OR2Q1P OR2R1P OR2T4 OR2T7 OR2V2 OR2W1-AS1 OR2W5P OR4A47 OR4C10P OR4C14P
OR4C1P OR4D10 OR4F14P OR4H12P OR4S1 OR51A2 OR51B2 OR51B3P OR51B5 OR51C4P OR51E1 OR51E2 OR51G2 OR51N1P OR51S1 OR51V1 OR52A5 OR52B5P OR52B6 OR52E5 OR52I1 OR52K1 OR52L1 OR52M2P OR52S1P
OR52W1 OR55B1P OR5A1 OR5AK3P OR5AN1 OR5AU1 OR5B10P OR5BC1P OR5BH1P OR5BS1 OR5BT1P OR5D18 OR5H2 OR5H4P OR5M8 OR6F1 OR6J1 OR6S1 OR7A19P OR7A5 OR7E111P OR7E129P OR7E14P OR7E2P OR7E47P
OR8A1 OR8B10P OR8G2P OR8J2 OR8Q1P OR8S21P OR9A2 OR9G1 OR9G2P OR9G3P OR9I1 OR9K1P OR9L1P OR9Q1 ORAI1 ORAI2 ORAI3 ORC1 ORC2 ORC3 ORC4 ORC5 ORC6 ORMDL1 ORMDL2
ORMDL3 OS9 OSBP OSBP2 OSBPL10 OSBPL10-AS1 OSBPL11 OSBPL1A OSBPL3 OSBPL5 OSBPL6 OSBPL7 OSBPL8 OSBPL9 OSBPL9P5 OSCAR OSCP1 OSER1 OSER1-DT OSGEP OSGEPL1 OSGEPL1-AS1 OSGIN1 OSGIN2 OSM
OSMR OSR1 OSR2 OST4 OSTC OSTCP1 OSTCP2 OSTF1 OSTM1 OSTN OTOA OTOG OTOGL OTOP1 OTOP1P1 OTOP2 OTOP3 OTOR OTP OTUB1 OTUB2 OTUD1 OTUD3 OTUD4 OTUD5
OTUD6A OTUD6B OTUD6B-AS1 OTUD7A OTUD7B OTULIN OTULIN-DT OTULINL OTX1 OTX2 OTX2-AS1 OVCA2 OVCH1 OVGP1 OVOL1 OVOL1-AS1 OVOL2 OVOL3 OVOS2P OXA1L OXA1L-DT OXCT1 OXCT2 OXER1 OXGR1
OXLD1 OXNAD1 OXR1 OXSM OXSR1 OXTR P2RX1 P2RX2 P2RX4 P2RX5 P2RX5-TAX1BP3 P2RX6 P2RX7 P2RY1 P2RY10 P2RY11 P2RY14 P2RY2 P2RY6 P2RY8 P3H1 P3H2 P3H2-AS1 P3H3 P3H4
P3R3URF P3R3URF-PIK3R3 P4HA1 P4HA2 P4HA3 P4HA3-AS1 P4HB P4HTM PA2G4 PAAF1 PABIR1 PABIR2 PABIR3 PABPC1 PABPC1L PABPC3 PABPC4 PABPC4L PABPC5 PABPC5-AS1 PABPN1 PABPN1L PACC1 PACRG PACRG-AS1
PACRG-AS2 PACRG-AS3 PACRGL PACS1 PACS2 PACSIN1 PACSIN2 PACSIN3 PADI1 PADI2 PADI3 PADI4 PAEP PAEPP1 PAF1 PAFAH1B1 PAFAH1B2 PAFAH1B2P2 PAFAH1B3 PAFAH2 PAG1 PAGE1 PAGE2 PAGE2B PAGE3
PAGE5 PAGR1 PAH PAICS PAIP1 PAIP1P1 PAIP2 PAIP2B PAK1 PAK1IP1 PAK2 PAK3 PAK4 PAK5 PAK6-AS1 PALB2 PALD1 PALLD PALM PALM2 PALM2AKAP2 PALM2AKAP2-AS1 PALM3 PALMD PALS1
PALS2 PAM PAM16 PAMR1 PAN2 PAN3 PANDAR PANK1 PANK1-AS1 PANK2 PANK3 PANK3P1 PANK4 PANO1 PANX1 PANX2 PANX3 PAOX PAPLN PAPOLA PAPOLG PAPPA PAPPA2 PAPSS1 PAPSS2
PAQR3 PAQR4 PAQR5 PAQR5-DT PAQR6 PAQR7 PAQR8 PAQR9 PAQR9-AS1 PARAIL PARD3 PARD3B PARD6A PARD6B PARD6G PARD6G-AS1 PARG PARGP1 PARK7 PARL PARM1 PARM1-AS1 PARN PARP1 PARP10
PARP11 PARP12 PARP14 PARP15 PARP16 PARP2 PARP3 PARP4 PARP6 PARP8 PARP9 PARPBP PARS2 PART1 PARVA PARVB PARVG PASD1 PASK PATE4 PATJ PATL1 PATL1-DT PATL2 PATZ1
PAWR PAWRP1 PAX1 PAX2 PAX3 PAX5 PAX6 PAX7 PAX8 PAX8-AS1 PAX9 PAXBP1 PAXBP1-AS1 PAXIP1 PAXIP1-DT PBDC1 PBK PBLD PBRM1 PBX1 PBX1-AS1 PBX2 PBX3 PBX4 PBXIP1
PC PCA3 PCARE PCAT19 PCAT4 PCAT7 PCBD1 PCBD2 PCBP1 PCBP1-AS1 PCBP2 PCBP2-OT1 PCBP2P4 PCBP3 PCBP4 PCCA PCCB PCDH1 PCDH10 PCDH10-DT PCDH11X PCDH12 PCDH15 PCDH17 PCDH18
PCDH19 PCDH20 PCDH7 PCDH8 PCDH9 PCDHA11 PCDHA2 PCDHA8 PCDHA9 PCDHAC1 PCDHAC2 PCDHB1 PCDHB14 PCDHB15 PCDHB16 PCDHB18P PCDHB2 PCDHB3 PCDHB8 PCDHGA1 PCDHGA10 PCDHGA11 PCDHGA12 PCDHGA3 PCDHGA4
PCDHGA5 PCDHGA7 PCDHGA8 PCDHGB1 PCDHGB4 PCDHGB5 PCDHGB7 PCDHGC3 PCDHGC5 PCED1A PCED1B PCED1B-AS1 PCF11 PCGF1 PCGF2 PCGF3 PCGF3-AS1 PCGF3-AS2 PCGF5 PCGF6 PCID2 PCIF1 PCK1 PCK2 PCLAF
